Organism: Xenopus tropicalis
Source: Gene Ontology annotations
Aspect: biological process
Evidence codes: IBA biological aspect of ancestor

Genes annotated directly (1):
- dhps (deoxyhypusine synthase): involved in, IBA

Further genes annotated to more specific terms (2):
srm, amd1

GO term: spermidine metabolic process
The chemical reactions and pathways involving spermidine, N-(3-aminopropyl)-1,4-diaminobutane.
Identifier: GO:0008216
Synonyms: spermidine metabolism
Parent terms: is a polyamine metabolic process
Child terms with annotated genes: spermidine biosynthetic process (2)
